Organism: Xenopus tropicalis
Source: Gene Ontology annotations
Aspect: biological process
Evidence codes: ISS sequence or structural similarity

Genes annotated directly (1):
- nt5c2 (5'-nucleotidase, cytosolic II): acts upstream of or within, ISS

GO term: dGMP metabolic process
The chemical reactions and pathways involving dGMP, deoxyguanosine monophosphate (2'-deoxyguanosine 5'-phosphate).
Identifier: GO:0046054
Synonyms: dGMP metabolism
Parent terms: is a purine deoxyribonucleotide metabolic process; is a purine deoxyribonucleoside monophosphate metabolic process
